Human papillomavirus type 153 E1 protein (gene: E1)
Homo sapiens, Enrichr library Virus-Host PPI P-HIPSTer 2020

Set type: human proteins that interact, or are predicted to interact, with a virus or viral protein
Resource: http://phipster.org/

Genes (34):
- SUMO1 (small ubiquitin like modifier 1)
- RBL1 (RB transcriptional corepressor like 1)
- YWHAZ (tyrosine 3-monooxygenase/tryptophan 5-monooxygenase activation protein zeta)
- TERF1 (telomeric repeat binding factor 1)
- RBL2 (RB transcriptional corepressor like 2)
- TARS1 (threonyl-tRNA synthetase 1)
- SRC (SRC proto-oncogene, non-receptor tyrosine kinase)
- STAT1 (signal transducer and activator of transcription 1)
- TERF2 (telomeric repeat binding factor 2)
- ATM (ATM serine/threonine kinase)
- STAT3 (signal transducer and activator of transcription 3)
- TAP2 (transporter 2, ATP binding cassette subfamily B member)
- TK1 (thymidine kinase 1)
- YWHAQ (tyrosine 3-monooxygenase/tryptophan 5-monooxygenase activation protein theta)
- SIRT1 (sirtuin 1)
- APP (amyloid beta precursor protein)
- BRCA1 (BRCA1 DNA repair associated)
- VCAM1 (vascular cell adhesion molecule 1)
- YWHAB (tyrosine 3-monooxygenase/tryptophan 5-monooxygenase activation protein beta)
- YWHAG (tyrosine 3-monooxygenase/tryptophan 5-monooxygenase activation protein gamma)
- UBC (ubiquitin C)
- TRIM28 (tripartite motif containing 28)
- RB1 (RB transcriptional corepressor 1)
- GRB2 (growth factor receptor bound protein 2)
- BAG3 (BAG cochaperone 3)
- ELAVL1 (ELAV like RNA binding protein 1)
- FN1 (fibronectin 1)
- YWHAE (tyrosine 3-monooxygenase/tryptophan 5-monooxygenase activation protein epsilon)
- SFN (stratifin)
- YWHAH (tyrosine 3-monooxygenase/tryptophan 5-monooxygenase activation protein eta)
- RAD23B (RAD23 nucleotide excision repair protein B)
- SQSTM1 (sequestosome 1)
- NPM1 (nucleophosmin 1)
- VCP (valosin containing protein)
